Organism: Homo sapiens
Source: ChEA3 tissue library, prostate
Content: genes co-expressed with the factor in samples of this tissue

Co-expressed genes (300):
SMIM10L1, KBTBD7, ARL1, FAM218A, NECAP1, C11orf71, EID1, CCNG1, SVIP, ALDH6A1, IPO8, FANCF, TSNAX, HDHD2, GPRASP2, KLHL9, ETFRF1, ALDH9A1, BEX2, RPL23, ANKRD18EP, KLHL28, MMUT, TRIM23, ELMOD2,
ST13, DBT, HTR2C, UBL3, GTF2A1, TERF2IP, RABL3, BBS10, MAGT1, UFL1, ABHD10, FOLH1, RGS9BP, ATXN7L3B, ATP6V1A, TCEAL8, THNSL1, SCOC, MTPN, MRPS35, SRSF8, EIF4B, HSDL2, CDK14, VAMP7,
NDUFA5, NDN, SLC27A2, PLPP6, CD164, CDKN1B, AP3S2, GTPBP10, DYNLRB2, SMU1, MOAP1, ZNF658B, ARFIP1, C5orf24, MAGEA2B, CAAP1, MAGEA6, FAHD1, GHITM, RAB4A, ASB8, TSPYL1, SLC33A1, CLGN, PDHX,
NUCB2, SAYSD1, BORCS7, ATG4A, KBTBD6, THAP5, KBTBD3, GSC, DTWD2, FECH, LPCAT3, MAGEA3, CRYL1, ZNF287, ATPAF1, PEX12, SARAF, CSAG1, SUCLG2, TDG, SNRPN, SLC30A9, SERP1, CPNE3, TRAM1L1,
MIMS2, FRG1JP, RHOT1, PIGX, CFAP97, PEBP1, DCAF11, MB, LYPD8, ZDHHC20, UBE3A, CUL5, ERP29, HPR, UBQLN2, SPTY2D1, CCDC25, TMEM135, ETFA, CTR9, NT5DC1, KIF5B, TMBIM4, RRM2B, TMBIM6,
NLGN1, RBM18, TRMT10A, PEX5, MRPS33, MRPL57, VBP1, ERLIN2, ZNF24, KIAA1586, TMED2, TWF1, KLHL8, RBBP9, AGA, SP4, SLC25A17, ACAT1, APH1B, FAM8A1, ZBTB33, SLAIN1, TOMM20, DCP2, CNOT7,
MED29, MICU2, LDHD, ERI2, MBLAC2, CLCN3, PHYH, TMEM38B, RPL17, MICU1, GABRB3, DCTN4, CAT, ARB2A, PHKB, RAB19, FAM120AOS, ZBTB41, TCAIM, DLD, CILK1, TMED7, CLUL1, MCUR1, FYTTD1,
PANK3, DHRS13, NACA, AKTIP, TMED10, SAP18, LAMP2, WSB2, PCCB, RNF187, HSDL1, SMKR1, MME, PSMD10, RPL22L1, PPP6C, RCBTB1, TRUB1, KCTD20, CAND1, RP5-1028K7.3, PFKM, DDX6, SMARCE1, SLC31A1,
SAXO6, ITFG1, SNX4, CCDC117, TBCA, HOXC12, BROX, MIER3, MAGEA2, PMPCB, PPP3CA, WASF3, GTF2H2, WDR72, FAM199X, PUS3, BSPRY, CHPT1, GGPS1, RP11-341B24.3, BEX5, RP11-216L13.17, GPAM, DHRS7, BLTP3B,
NCAM2, CSAG4, SDE2, PHTF2, UBE2V2, UBFD1, APOOL, ABCA17P, C5orf15, MAGEA12, RPL6, VTA1, ZNF582, CCDC47, GZF1, TMEM183A, LNX2, MRPL51, ZNF92, C6orf120, MAGEF1, SPIN2B, KICS2, SYCE3, MAPK1,
ABCB7, PMS2, FRG1BP, C18orf32, TSLIG3B, ZNF595, ASNSP1, SETD7, MKRN9P, FBXL17, ARL6IP1, CDC37L1, HNRNPH2, ECHS1, RPS4X, PRDX3, TCEAL1, CCNT1, SEPHS2, ENPP4, SRP14, G3BP2, RPSA, ACADS, EPB41L4B,
TSPYL4, KBTBD4, GABARAPL2, FUNDC2, ZC2HC1C, MAGEA1, ATP5F1A, STEAP1, UPRT, TMEM97, FAN1, DIRAS1, MMGT1, CLYBL, TMEM140, LRRC58, PTGFR, TMCO1, TP53TG3B, PRKD1, MTFR1, TMEM106C, KIF3B, CDADC1, EIF1AX

Transcription factor: CREBL2 (cAMP responsive element binding protein like 2)
